Organism: Drosophila melanogaster
Source: Gene Ontology annotations
Aspect: molecular function
Evidence codes: IEA electronic annotation; ISS sequence or structural similarity

Genes annotated directly (1):
- CG31751 (uncharacterized protein): enables, IEA; ISS

GO term: hydroxylysine kinase activity
Catalysis of the reaction: erythro-5-hydroxy-L-lysine + GTP = 5-phosphonooxy-L-lysine + GDP + 2 H+.
Identifier: GO:0047992
Parent terms: is a phosphotransferase activity, alcohol group as acceptor; is a amino acid kinase activity
